Signaling By ROBO Receptors R-HSA-376176
Homo sapiens, Enrichr library Reactome 2022

Set type: genes taking part in a curated pathway
Resource: https://reactome.org/download-data

Genes (209):
ABL1 ABL2 AKAP5 ARHGAP39 ARHGEF7 BUB1B-PAK6 CAP1 CASC3 CDC42 CLASP1 CLASP2 COL4A5 CUL2 CXCL12 CXCR4 DAG1 DCC EIF4A3 EIF4G1 ELOB ELOC ENAH ETF1 EVL FAU
FLRT3 GPC1 GSPT1 GSPT2 HOXA2 ISL1 LDB2 LHX2 LHX3 LHX4 LHX9 MAGOH MAGOHB MRPL13 MSI1 MYO9B NCBP1 NCBP2 NCK1 NCK2 NELL2 NRP1 NTN1 PABPC1 PAK4
PFN1 PFN2 PKN1 PKN2 PPP3CB PRKACB PRKACG PRKAR2A PRKCA PSMA1 PSMA2 PSMA3 PSMA4 PSMA5 PSMA6 PSMA7 PSMA8 PSMB1 PSMB10 PSMB11 PSMB2 PSMB3 PSMB4 PSMB5 PSMB6
PSMB7 PSMB8 PSMB9 PSMC1 PSMC2 PSMC3 PSMC4 PSMC5 PSMC6 PSMD10 PSMD11 PSMD12 PSMD13 PSMD14 PSMD2 PSMD3 PSMD4 PSMD5 PSMD6 PSMD7 PSMD8 PSMD9 PSME1 PSME2 PSME3
PSME4 PSMF1 RBM8A RBX1 RHOA RNASE1 RNPS1 ROBO1 ROBO2 ROBO3 RPL10A RPL10L RPL11 RPL12 RPL13A RPL14 RPL15 RPL18 RPL18A RPL19 RPL21 RPL22 RPL22L1 RPL23 RPL23A
RPL26 RPL26L1 RPL27 RPL27A RPL28 RPL29 RPL3 RPL30 RPL31 RPL32 RPL34 RPL35 RPL35A RPL36 RPL36A RPL36AL RPL37 RPL37A RPL38 RPL39 RPL39L RPL3L RPL4 RPL41 RPL5
RPL6 RPL7 RPL7A RPL8 RPL9 RPLP0 RPLP1 RPLP2 RPS10 RPS11 RPS12 RPS13 RPS14 RPS15 RPS15A RPS16 RPS17 RPS19 RPS2 RPS20 RPS21 RPS23 RPS24 RPS25 RPS27
RPS27A RPS27L RPS28 RPS29 RPS3 RPS3A RPS4X RPS4Y1 RPS4Y2 RPS5 RPS6 RPS7 RPS8 RPS9 RPSA RSL24D1 SEM1 SLIT2 SLIT3 SOS1 SOS2 SRC SRGAP1 SRGAP2 TMPRSS4
UBA52 UBB UBC UPF2 UPF3A UPF3B USP33 VASP ZSWIM8
